Gene set: r2 part of superior vestibular nucleus
Species: Mus musculus (genes given as human orthologs)
Database: Harmonizome dataset Allen Brain Atlas Adult Mouse Brain Tissue Gene Expression Profiles
Set type: tissue
Association: gene-tissue associations by differential expression of gene across tissues
Measurement: gene expression by in situ hybridization

High expression (562):
APOL2, SSBP1, HIBCH, ZSCAN22, TIMM8A, ZDHHC3, GMPPB, PRMT9, TIMM10, RRAGB, MARK1, MYO6, TUFM, MRPL34, FITM2, RADX, PPA1, IL13RA2, ZNF449, RABGEF1, CABLES2, MRPL52, CAD, SLC37A4, CRYGN,
SMIM19, LRRC26, HCCS, CDX4, WTAP, RCBTB1, SMCO2, PTH, WDR59, MUC5B, TCHP, RBAK, ATP6V1G3, ZNF146, FCHSD2, MOB2, POLH, TRADD, NIPBL, SENP5, MPC2, INSR, SYT3, MRPL16, NAP1L4,
COQ10A, ESRRG, SIAE, RNF223, SMAD7, LRPPRC, CDR2L, HADHB, CCDC126, N4BP3, AHCYL1, ACSS2, USP20, NARS1, CHCHD7, FGF18, FGF16, ASB10, TRNP1, MRS2, CHPF2, GPX4, SFTPC, NECAP1, KCTD8,
ZNF367, ING3, ELOVL5, TTC23, TSEN15, ITGAX, SLC60A2, MPC1, ABHD17A, KCNRG, BCAT1, CKLF, SHISAL2B, WNK1, ATP5MG, KCNJ10, PCYOX1L, SIGLEC8, GANC, C3orf62, SPATA21, TXNRD1, ZNF605, CFAP107, CWF19L2,
PITRM1, RRN3, DPYSL3, IKBKG, TMEM102, ZIK1, ITGA9, ABCA5, ALKBH6, OSM, CEP295, ESRP2, RNF34, MECR, CD70, CETN2, RECQL, CXCR3, OGDHL, TMEM135, TTC39B, TDP2, SMAD6, FBXO40, ITGB1BP2,
FMO3, OSTF1, SERF2, FGD1, ATP23, NDUFB6, NOP14, DIP2A, HMGXB4, SCO1, SLC36A1, PIDD1, CHPF, ITGA2, KIFC3, CDS1, GEMIN8, PPIG, DOK3, PJVK, C9orf72, DENR, DIAPH1, TMEM126B, LOC101928991,
NABP1, ZNF398, PDRG1, SEC14L4, C9orf50, TSPAN12, ANO10, ZCCHC2, EIF2S3, ENPEP, FUT9, ACP1, RUVBL2, LYPD4, HAS3, MUCL3, SAP30L, MAP1A, PROSER1, RASSF4, ASAH2, OSBPL7, RPGRIP1L, SKA2, DGAT1,
NIF3L1, WARS1, CFAP70, MTA3, WDTC1, ELMOD2, NDUFAB1, LARP4, EIF3B, TNK2, AP5S1, ASXL1, LRRC3C, NDUFS1, NT5C3B, CCSER2, ZDHHC1, HSPBAP1, ITSN1, HPD, GPR183, KANSL3, SIAH2, RLIM, GHITM,
SACM1L, PLAA, HAS1, PFKFB3, BCHE, GIP, PPP3CC, PLEKHM2, SESN2, RAD23A, NCF1, LPCAT2, MRPL47, UBL3, SPP1, NR1D2, TIMM21, SAXO6, MRPS18A, WDFY2, RP1, MRPL3, LYPLA1, ARL6IP6, ABCA2,
LAMTOR3, ACO2, RPF1, PRMT3, TTK, DMP1, RWDD1, NOP10, PCYT2, MYOM2, IKBIP, GGA3, POLR1E, GORAB, KLK14, MEP1B, DDX21, POLRMT, GTF2B, SEC11C, TIGAR, RGP1, S100A13, NDUFB3, CFL2,
HADHA, RSL1D1, TMEM26, DDX49, DMC1, TEX26, DDX56, FAM78A, SLC28A1, ORC1, CIAPIN1, IL40, TENT4A, ARL14EP, GBF1, CDV3, MS4A5, POM121L2, CEP43, SPIRE2, SELE, SLC10A6, NDUFB2, DCAF15, TSEN54,
STARD9, SLC25A33, UBTD1, IRS2, HECTD1, AK8, UFM1, CISD1, MUTYH, MIPOL1, TMEM86B, PRKAG1, APOBEC2, ARHGAP9, EMX2, CLIC3, CYP4A11, TDRP, PABPC1L, PDCD2, PIGO, RIOX1, PLPP5, CCR7, FBXW10,
CDKN3, KATNIP, OGDH, H1-2, CPM, ALG1, COMMD9, SAT1, SMC1A, ST13, FNDC5, ACTA1, POLR1F, S1PR2, DGLUCY, TM2D1, COQ6, HIF1AN, CNOT11, IVD, CEP152, RFT1, CTSW, NSRP1, VGLL1,
NINJ1, HCFC1R1, PAQR4, TMEM185A, REL, NGDN, CSTF1, RHBDD3, ZMAT1, KNOP1, CPEB3, NDUFA5, ACSM4, SLC16A1, AKAP14, KLHL40, SLC44A1, KLHL6, PRKAA1, METAP1, ECHS1, KERA, CCDC14, STK24, DYNLT3,
NDUFA3, PARP2, CCDC191, CCDC85B, PVALB, RMP64, INO80D, NAALADL2, ZCCHC4, DEXI, LONP1, PLD1, ACYP2, GOLIM4, DTNBP1, TREX2, ANKRD34B, HCN2, LGALS2, AGTR2, ALG14, PDE12, SIX6, FERMT3, ITPR2,
SDF2, ADAMTS3, SYMPK, PKLR, C5AR1, COQ5, SLC7A2, PRIMPOL, SPA17, HSD17B12, PTRHD1, PRDX5, ATP5PO, INHBB, PNPT1, LGMN, CFAP263, THNSL1, AHCYL2, MRPL22, KCNJ11, CENPL, MRPL17, ZNF212, CCDC42,
MFAP3L, POFUT2, SMC6, ABHD3, EPC2, MVB12B, SLC35G1, PLP1, DLAT, UFD1, SNRPD1, ASXL2, SYNC, CIDEC, AQP1, MSC, NAXE, RAB3A, SAMD10, ANKRD9, VPS33B, SELENOP, DMGDH, GIMAP1-GIMAP5, EEF1AKMT2,
S100A1, MYCT1, GNE, TSFM, CCDC110, GEMIN7, USP8, NFASC, DAB2, DDX59, PARG, CLTB, LPIN3, ORC3, MIEN1, RIBC1, SELENOI, PHKG2, SLC29A2, MAP7D2, MON1A, TSC22D3, ACAD11, C1orf116, IFNB1,
DIO1, MVB12A, NOL9, FAM228A, CAT, ARHGEF6, PSMD5, GDAP1L1, EPM2A, PSTK, DDX51, CCR9, CERK, LGALS1, SAR1B, TRIM72, PALS1, RMC1, ABCA1, ZNF597, KIF2B, ST8SIA1, INHBA, CLMP, DQX1,
STPG3, CEP290, EIF2AK1, BICD2, CMC1, LRRC47, BTBD2, GLRX, LYSMD1, NFE2L1, PRRT3, MRM1, TGM1, ATP5MJ, RPA2, RPP14, ATP1A4, UPP2, KRT73, RAB3GAP1, WWOX, MFRP, MMP2, GAS2, MPHOSPH9,
UBR1, CA2, ACKR4, VSIG10, ZBBX, CCR3, AKAP10, C5orf47, CYP4F2, ERBB3, RASSF6, PI4K2B, LRRC1, C6orf47, CROT, PIP4K2A, NAALADL1, BCAS1, MOGS, HNRNPH2, CASP14, GRIN2D, LMTK1, ASPRV1, SPARCL1,
ZNF444, ERICH1, TMEM147, MRPS10, PC, ADIPOR1, TRAPPC4, KIAA1614, NAT9, TRIM16, STAR, OCEL1, DMRT3, NUAK2, KCNK6, NFAT5, EXOC3L1, GPR137, PDHB, NIBAN2, INTS1, PLCD4, MSH4, GPR107, COPRS,
CYREN, TALDO1, BCL2, NSD1, NDRG1, SLC30A9, FBXO24, GTPBP3, NOM1, ZFP62, COG6, SVIP

Low expression (406):
TRPV1, RBM4B, RAMP1, LHFPL2, GNAT2, SLC14A2, FZD2, PDE4B, COL25A1, BOLL, CALHM5, ERAS, PCDH18, ZNF667, NCOR1, PPEF2, PCDHGA12, CSF3R, ADAM10, NXPH2, RNF183, CCDC15, UNC93A, MANSC1, CHRM4,
HPX, FBXL6, KLK5, TGFB1I1, ACTN2, CNGA4, PNRC2, TNFSF13, GNG12, DMBT1, TFAP2E, NAT8B, SFRP4, FCER2, CDH11, MCM3, MFSD2A, RAG1, GAP43, SLC6A6, NLRP2, VAMP2, DAPK2, TENM4, PARD6B,
MPZL1, GRIK5, CCL5, BCL11A, KCNA5, CIMAP1A, MYOCD, C3AR1, CST11, PCDHA5, GABRB1, DAGLA, NME3, RTN4RL1, PRR9, ADCY6, BPIFB4, MARVELD1, NOS3, CWC15, PCDHA11, DPY19L2, PSAPL1, JPH4, DCAF7,
GFPT2, RASSF1, PBK, SH3RF3, FLRT3, CYP21A2, PCDHA10, KANK1, BDNF, OSBPL3, TIPE3, ITGA11, ARHGEF7, GASK1B, OCIAD2, WDR72, FOXJ2, PDLIM5, CLYBL, GHRHR, FBXL19, NTF3, UGT3A1, HTR1A, LSM6,
HSPA1L, PDE3B, IL13RA1, SLC35A1, PER1, CCDC116, VWDE, GPRIN1, PRPH2, CD46, ANO2, COMMD3-BMI1, RXRG, RIMS2, POGLUT2, TPH2, MSR1, APOA5, TFAP2D, REG3G, PTPRU, SBF2, RASL11A, SACK1E, CELF5,
KEL, IL34, GNB1L, RHBDF1, PCDHA9, ITGAE, MFSD2B, SP4, CLNK, CRABP2, CRYL1, PKN2, CD3D, TRPM6, F2RL2, SAA2-SAA4, RNF186, VSIG10L, PEX12, SLC66A1, IGFBP3, MYBPH, GSTO2, CD300C, AMN,
ULBP1, PCDHGA11, PRKAR2B, CREBZF, ARID1B, AMZ1, C1QTNF9B, IRF7, UTP15, RFX1, PTPRT, AMELY, PRRC2B, SLTM, MYBPC2, CAMK2A, CBY1, CCND1, CRIP1, TP53RK, PAMR1, PSME1, CXADR, SERPINB13, DISP3,
SYT10, BCL3, NCK2, COMMD10, C1S, ADGRD1, C19orf44, BPIFB3, NR4A1, XIRP1, HOXA4, FOXA1, SLC25A38, TNFAIP2, UNK, VSIR, LTK, KDM6A, FBXL16, UQCRQ, SLC1A5, SPAG5, LYPD6, GBP5, PDGFRA,
HOOK1, MMP17, TRHDE, ARSB, AUTS2, PRG2, DNASE1, LRRC10, CASD1, NTSR2, CLDN8, GRM7, SATB1, LINGO2, TLR9, CACNA1E, IGSF1, THAP1, TRPC4, ARHGEF25, ARF3, MUSTN1, MED1, GABRA4, CXCR4,
PRDM6, CLEC1B, CNTN3, STAG3, SEMA4D, LRATD1, SCN2A, CD163, POF1B, LAMA4, SERPINA11, BNC1, RELL1, PCDHB5, SIRPA, VANGL2, SPINDOC, SSH2, MPO, GAS2L1, UPF3B, DICER1, CHD2, CPNE5, FBLIM1,
TOP2A, SESTD1, PFN4, AATF, TRPM1, CRNKL1, GTF3C2, ZDHHC18, GPR153, FJX1, SNAI2, RTCB, HHAT, SURF6, GRIA1, TMEM144, AGAP2, KAT8, NFKBIL1, NUPR1, BRINP1, SETD2, PDE1A, SLCO2A1, CAMK2B,
NCOA5, PCDHGA10, STX1A, KCNB1, SLC25A29, TMEM79, VDR, PPP1R3B, CAPN10, KLK12, SCN2B, KCNU1, ANKS4B, DPAGT1, GGT1, HSPA12B, PDGFC, CDK5R1, C1D, CALCRL, C1QC, GLCE, PCDHA3, KRT81, UCP1,
RAD51AP1, PELI1, ZNF778, ADAMTS18, GPR55, LTF, CCN3, PHETA2, RHAG, DDX5, BTG3, CWH43, PRR14, ALDOB, FAM120C, CNOT3, SHC1, PDLIM7, TENT2, SCN3A, CCNB2, PREX1, ADAMTS9, MAGEE2, SENP7,
SGIP1, TWF2, ACTL7B, CHAC1, MYOZ1, SLC9A5, AP4M1, CXCL14, AHCTF1, CYP2C9, DLX6, CHMP4C, NT5E, ZMYM3, NT5C2, ABCC9, RHCG, POU5F1, EGLN3, CDH9, KCNT2, MPZL2, TSSK2, ALG9, AKNAD1,
EFHB, P2RX1, ERCC8, IYD, ARL4A, COL22A1, RAMP2, SUSD5, SLC25A35, ARNT, P3H1, BMP2, GP1BB, CEP68, EXOSC2, TMEM91, SOX4, LAX1, MZF1, MIMS2, LYSET, ASIC2, DAB1, AMER3, CHRM1,
TM7SF3, PLIN2, CRY2, RASAL1, TTC14, PCDHA1, OR8H1, CUTC, AP3B1, SDR16C5, NFATC2IP, SRPX, SLPI, SP3, ZNF786, ARVCF, METTL21C, TRAT1, ADAM20, CCSER1, CCDC28B, CXCL13, GARNL3, LCN2, RTL4,
DNTT, LRTM1, PAXX, UBE2G2, FFAR2, ACVR2B
